# Pediatric Failure To Thrive

Organism: Homo sapiens
Source: Harmonizome dataset DisGeNET Gene-Disease Associations
Set type: disease
Association: gene-disease associations curated from genetic association studies
Measurement: genetic association by data aggregation from genome-wide association and other genetic association studies

Genes (160):
ACAD8, ACADS, ACTL6B, AFG2A, AHI1, ALDOB, ALG1, ANKRD11, ANTXR2, APOB, ARID1B, ASXL1, ASXL3, ATP5F1D, AUTS2, BPTF, C5, CAMK2B, CD19, CDK13, CENPT, CFTR, CHD7, CIT, CLASP1,
COG7, COL17A1, COL6A2, COL7A1, CRAT, CSF2, CSF3, CSTB, CYP11A1, CYP11B2, DGAT1, DGUOK, DHX30, DIAPH1, DYRK1A, EEF1A2, EIF2B2, EMD, EP300, EPB41L4A, ERCC8, EXOSC9, FBXL4, FCGR2B, FH,
FOXG1, FOXP3, FUCA1, G6PC1, G6PC3, GAA, GATAD2B, GBA1, GDF15, GH1, GLI1, GMNN, GNB1, HIP1, HRAS, HSD17B8, HUWE1, IFIH1, IGF1, IGFALS, IGHMBP2, IL7, IRF2BPL, ISCA1, ISCA2,
KCNJ1, KMT2A, KRAS, KRT6A, LAMA2, LAMC2, LEMD3, MAN1B1, MBTPS2, MC3R, MC4R, MDH2, MFN2, MIPEP, MKRN3, MPV17, MRC1, MRGPRF, MTO1, MYBPC1, NFIX, NLRP12, NPC2, NR3C2, NR4A1,
NSD2, OTUD6B, PAFAH1B1, PAX7, PEX6, PHIP, PIGQ, PLOD1, PMM2, PMPCA, POFUT1, PRR12, PTPN11, PYCR2, PYY, RAF1, RAG1, RAG2, RBFOX2, RNF2, SAR1B, SCNN1G, SEPSECS, SHOC2, SLC12A1,
SLC25A1, SLC26A4, SLC2A2, SLC35A2, SLC4A1, SLC5A1, SLC6A3, SLC9A6, SMARCD2, SON, SOX5, SPART, SPINK5, SPINT2, SRD5A3, STAT1, STXBP2, SURF1, TANGO2, TCF20, TFAM, THAP11, THOC6, TIMM50, TRIP12,
TRMT10A, TSHR, TTC19, TUBB, UBA5, UNC80, VARS2, WAS, WDR26, WNT2B

Link: https://www.disgenet.org/browser/0/1/0/C2315100
